microRNA set: carbohydrate derivative transmembrane transporter activity (GO:1901505)
Species: Mus musculus
Database: miEAA, GO Annotations indirect mature

microRNAs (1):
mmu-let-7b-5p
